Organism: Canis lupus familiaris
Source: Gene Ontology annotations
Aspect: biological process
Evidence codes: IBA biological aspect of ancestor; IEA electronic annotation

Genes annotated directly (3):
- SIDT1 (SID1 transmembrane family member 1): involved in, IBA; IEA
- HNRNPA2B1 (heterogeneous nuclear ribonucleoprotein A2/B1): involved in, IEA
- SIDT2 (SID1 transmembrane family member 2): involved in, IEA

Further genes annotated to more specific terms (87):
- XPOT (exportin for tRNA)
- PCID2 (PCI domain containing 2)
- EIF4A3 (eukaryotic translation initiation factor 4A3)
- CHTOP (chromatin target of PRMT1)
- FYTTD1 (forty-two-three domain containing 1)
- PHAX (phosphorylated adaptor for RNA export)
- NXT2
- TOMM20 (translocase of outer mitochondrial membrane 20)
- SEM1 (SEM1 26S proteasome subunit)
- NCBP2L (nuclear cap binding protein subunit 2 like)
- QKI (QKI, KH domain containing RNA binding)
- A0A8I3N669
- RAN (RAN, member RAS oncogene family)
- POM121C (POM121 transmembrane nucleoporin C)
- FXR2 (FMR1 autosomal homolog 2)
- RBM8A (RNA binding motif protein 8A)
- IWS1 (interacts with SUPT6H, CTD assembly factor 1)
- C12orf50
- NCBP1 (nuclear cap binding protein subunit 1)
- THOC1 (THO complex subunit 1)
- A0A8I3MJX0
- ZFP36L1 (ZFP36 ring finger protein like 1)
- A0A8I3S5C9
- LOC492024 (nuclear RNA export factor 2-like)
- FMR1 (Fragile X messenger ribonucleoprotein 1)
- GLE1 (GLE1 RNA export mediator)
- SSB (small RNA binding exonuclease protection factor La)
- NUP133 (nucleoporin 133)
- XPO1 (exportin 1)
- THOC3 (THO complex subunit 3)
- ZC3H11A (zinc finger CCCH-type containing 11A)
- A0A8I3PC57
- NCBP3 (nuclear cap binding subunit 3)
- NUP160 (nucleoporin 160)
- NUP188 (nucleoporin 188)
- NUP85 (nucleoporin 85)
- A0A8I3Q5X1
- THOC5 (THO complex subunit 5)
- TPR (translocated promoter region, nuclear basket protein)
- TOMM20L (translocase of outer mitochondrial membrane 20 like)
- PEG10 (paternally expressed 10)
- TGFBR2 (transforming growth factor beta receptor 2)
- MCM3AP (minichromosome maintenance complex component 3 associated protein)
- LOC119868495 (nuclear RNA export factor 3-like)
- POLDIP3 (DNA polymerase delta interacting protein 3)
- A0A8I3Q3D9
- SLBP (stem-loop histone mRNA binding protein)
- THOC7 (THO complex subunit 7)
- NUP88 (nucleoporin 88)
- LOC102153616 (NACHT, LRR and PYD domains-containing protein 1b allele 5-like)
- NUP153 (nucleoporin 153)
- LOC609753
- NUTF2
- ENY2 (ENY2 transcription and export complex 2 subunit)
- FXR1 (FMR1 autosomal homolog 1)
- LOC119867725 (GTP-binding nuclear protein Ran-like)
- XPO5 (exportin 5)
- DDX39A (DExD-box helicase 39A)
- SLBP2 (uncharacterized LOC474694)
- TST (thiosulfate sulfurtransferase)
- NUP98 (nucleoporin 98 and 96 precursor)
- PNPT1 (polyribonucleotide nucleotidyltransferase 1)
- RBM15B (RNA binding motif protein 15B)
- ZFP36 (ZFP36 ring finger protein)
- NUP93 (nucleoporin 93)
- DDX25 (DEAD-box helicase 25)
- NUP214 (nucleoporin 214)
- SRSF3 (serine and arginine rich splicing factor 3)
- NUP35 (nucleoporin 35)
- THOC6 (THO complex subunit 6)
- NUP62 (nucleoporin 62)
- DDX39B (DExD-box helicase 39B)
- A0A8I3PLD1
- NUP107 (nucleoporin 107)
- RBM33 (RNA binding motif protein 33)
- LOC100688271 (transcription and mRNA export factor ENY2-like)
- ALYREF (Aly/REF export factor)
- THOC2 (THO complex subunit 2)
- NUP62CL (nucleoporin 62 C-terminal like)
- MRPL18 (mitochondrial ribosomal protein L18)
- NXF1 (nuclear RNA export factor 1)
- NOL6 (nucleolar protein 6)
- SARNP (SAP domain containing ribonucleoprotein)
- ALKBH5 (alkB homolog 5, RNA demethylase)
- LOC611908 (phosphorylated adapter RNA export protein-like)
- SNUPN (snurportin 1)
- NUP155 (nucleoporin 155)

GO term: RNA transport
The directed movement of RNA, ribonucleic acids, into, out of or within a cell, or between cells, by means of some agent such as a transporter or pore.
Identifier: GO:0050658
Parent terms: is a nucleic acid transport; is a establishment of RNA localization
Child terms with annotated genes: RNA import into nucleus (3); RNA export from nucleus (69); RNA import into mitochondrion (5); mRNA transport (67); rRNA transport (3); snRNA transport (6); tRNA transport (5); miRNA transport (2)
